# ATP synthesis coupled electron transport

Organism: Macaca mulatta
Source: Gene Ontology annotations
Aspect: biological process
Evidence codes: IBA biological aspect of ancestor; IEA electronic annotation

The transfer of electrons through a series of electron donors and acceptors, generating energy that is ultimately used for synthesis of ATP.

Genes annotated directly (2):
- COX2 (cytochrome c oxidase subunit II): involved in, IBA
- MT-CO2: involved in, IBA

Genes annotated directly: involved in, IEA (5):
ND4L, NDUFA7, ND5, NDUFS1, ND4

Further genes annotated to more specific terms (63):
- A0A1D5RE69
- A0A1D5RG69
- A0A5F7Z7D4
- A0A5F7ZJ50
- A0A5F8AKN5
- A0A5K1VQ37
- COX3 (cytochrome c oxidase subunit III)
- COX4I1 (cytochrome c oxidase subunit 4I1)
- COX4I2 (cytochrome c oxidase subunit 4I2)
- COX5A (cytochrome c oxidase subunit 5A)
- COX5B (cytochrome c oxidase subunit 5B)
- COX6A2 (cytochrome c oxidase subunit 6A2)
- COX6C (cytochrome c oxidase subunit 6C)
- COX7A1 (cytochrome c oxidase subunit 7A1)
- COX7A2 (cytochrome c oxidase subunit 7A2)
- COX7A2L (cytochrome c oxidase subunit 7A2 like)
- COX7B (cytochrome c oxidase subunit 7B)
- COX7B2 (cytochrome c oxidase subunit 7B2)
- COX7C (cytochrome c oxidase subunit 7C)
- COX8A (cytochrome c oxidase subunit 8A)
- COX8C (cytochrome c oxidase subunit 8C)
- CYC1 (cytochrome c1)
- CYCS (cytochrome c, somatic)
- CYTB (cytochrome b)
- F7G769
- LOC696956
- LOC700087
- LOC701966 (succinate dehydrogenase cytochrome b560 subunit, mitochondrial)
- LOC702309 (succinate dehydrogenase cytochrome b560 subunit, mitochondrial)
- LOC705178 (cytochrome b-c1 complex subunit Rieske, mitochondrial)
- LOC707227
- LOC711326 (succinate dehydrogenase complex, subunit D, integral membrane protein)
- LOC721639 (NADH dehydrogenase [ubiquinone] iron-sulfur protein 2, mitochondrial pseudogene)
- MBD3 (methyl-CpG binding domain protein 3)
- ND2 (NADH dehydrogenase subunit 2)
- ND3 (NADH dehydrogenase subunit 3)
- NDUFA10 (NADH:ubiquinone oxidoreductase subunit A10)
- NDUFA11 (NADH:ubiquinone oxidoreductase subunit A11)
- NDUFA12 (NADH:ubiquinone oxidoreductase subunit A12)
- NDUFA8 (NADH:ubiquinone oxidoreductase subunit A8)
- NDUFB2 (NADH:ubiquinone oxidoreductase subunit B2)
- NDUFB3 (NADH:ubiquinone oxidoreductase subunit B3)
- NDUFB6 (NADH:ubiquinone oxidoreductase subunit B6)
- NDUFB8 (NADH:ubiquinone oxidoreductase subunit B8)
- NDUFB9 (NADH:ubiquinone oxidoreductase subunit B9)
- NDUFC2 (NADH:ubiquinone oxidoreductase subunit C2)
- NDUFS2 (NADH:ubiquinone oxidoreductase core subunit S2)
- NDUFS3 (NADH:ubiquinone oxidoreductase core subunit S3)
- NDUFS6 (NADH:ubiquinone oxidoreductase subunit S6)
- NDUFS7 (NADH:ubiquinone oxidoreductase core subunit S7)
- NDUFS8 (NADH:ubiquinone oxidoreductase core subunit S8)
- NDUFV1 (NADH:ubiquinone oxidoreductase core subunit V1)
- NDUFV2 (NADH:ubiquinone oxidoreductase core subunit V2)
- NDUFV3 (NADH:ubiquinone oxidoreductase subunit V3)
- SDHA (succinate dehydrogenase complex flavoprotein subunit A)
- SDHAF2 (succinate dehydrogenase complex assembly factor 2)
- SDHC (succinate dehydrogenase complex subunit C)
- SDHD (succinate dehydrogenase complex subunit D)
- TOPORS (TOP1 binding arginine/serine rich protein, E3 ubiquitin ligase)
- UQCR11 (ubiquinol-cytochrome c reductase, complex III subunit XI)
- UQCRB (ubiquinol-cytochrome c reductase binding protein)
- UQCRH (ubiquinol-cytochrome c reductase hinge protein)
- UQCRQ (ubiquinol-cytochrome c reductase complex III subunit VII)

Identifier: GO:0042773
Parent terms: is a respiratory electron transport chain; part of oxidative phosphorylation
Child terms with annotated genes: mitochondrial ATP synthesis coupled electron transport (66)
